Organism: Homo sapiens
Source: miEAA, miRTarBase mature

microRNAs (15):
hsa-miR-3130-3p, hsa-miR-29a-3p, hsa-miR-6874-3p, hsa-miR-1226-3p, hsa-miR-4277, hsa-miR-383-3p, hsa-miR-3065-3p, hsa-miR-4793-3p, hsa-miR-148b-5p, hsa-miR-29c-3p, hsa-miR-29b-3p, hsa-miR-484, hsa-miR-544a, hsa-miR-4274, hsa-miR-767-5p

microRNA set: SURF2
